# hypophosphatemic nephrolithiasis/osteoporosis 1

Organism: Homo sapiens
Source: GenCC gene-disease validity submissions

Genes (1):
- SLC34A1 (solute carrier family 34 member 1): limited (autosomal dominant, Ambry Genetics); limited (autosomal dominant, Labcorp Genetics (formerly Invitae)) PMID:12324554 PMID:14672348; strong (autosomal dominant, PanelApp Australia) PMID:12324554 PMID:26047794

Identifier: MONDO:0012850
